GO term: cellular response to nickel ion
Species: Escherichia coli K-12
Database: Gene Ontology annotations
Description: Any process that results in a change in state or activity of a cell (in terms of movement, secretion, enzyme production, gene expression, etc.) as a result of a nickel ion stimulus.
Identifier: GO:0071289
Synonyms: cellular response to nickel
Parent terms: is a response to nickel cation; is a cellular response to metal ion
Aspect: biological process
Evidence codes: IEP expression pattern; IMP mutant phenotype

Genes annotated directly (1):
- nfeF (NADPH-dependent Fe(3(+))-chelate reductase): acts upstream of or within, IEP PMID:21097627; IMP PMID:21097627
